Relations of Homo sapiens SERPINB2 in curated interaction databases, through Pathway Commons

SERPINB2 interacts with ADH1C (BioGRID) [PMID 33961781]; AGPAT1 (BioGRID) [PMID 33961781]; APP (BioGRID) [PMID 21832049]; AQP12B (BioGRID) [PMID 33961781]; ARHGAP35 (IntAct/BioGRID) [PMID 28514442, 33961781]; ASPSCR1 (IntAct/BioGRID) [PMID 28514442, 33961781]; C17orf75 (BioGRID) [PMID 33961781]; C18orf21 (BioGRID) [PMID 33961781]; C1orf35 (BioGRID) [PMID 33961781]; CA8 (IntAct/BioGRID) [PMID 26186194, 28514442, 33961781]; CCDC51 (IntAct/BioGRID) [PMID 26186194, 28514442, 33961781]; CCNYL1 (IntAct/BioGRID) [PMID 28514442, 33961781]; CCR1 (BioGRID) [PMID 33961781]; CDC42 (BioGRID) [PMID 31478661]; CFAP298 (IntAct/BioGRID) [PMID 26186194, 28514442, 33961781]; CHMP3 (BioGRID) [PMID 33961781]; CHST10 (BioGRID) [PMID 33961781]; CMPK1 (BioGRID) [PMID 35831314]; DDX19B (IntAct/BioGRID) [PMID 26186194, 28514442]; DDX42 (IntAct/BioGRID) [PMID 28514442]; DIS3 (IntAct/BioGRID) [PMID 28514442, 33961781]; DNAJC13 (IntAct/BioGRID) [PMID 28514442, 33961781]; DNM1L (BioGRID) [PMID 35831314]; EEA1 (IntAct/BioGRID) [PMID 28514442, 33961781]; ERP27 (BioGRID) [PMID 33961781].
SERPINB2 interacts with FCF1 (IntAct/BioGRID) [PMID 28514442, 33961781]; FKBP15 (IntAct/BioGRID) [PMID 28514442, 33961781]; FNDC5 (BioGRID) [PMID 33961781]; GABARAPL1 (IntAct) [PMID 20562859]; GDF5 (IntAct/BioGRID) [PMID 28514442, 33961781]; GOLGA4 (BioGRID) [PMID 33961781]; GOT1 (BioGRID) [PMID 33961781]; GPATCH2L (IntAct/BioGRID) [PMID 28514442, 33961781]; HDLBP (IntAct/BioGRID) [PMID 28514442, 33961781]; HNRNPA3 (BioGRID) [PMID 35831314]; IFT70A (IntAct/BioGRID) [PMID 28514442, 33961781]; IFT74 (IntAct/BioGRID) [PMID 28514442]; IFT81 (IntAct/BioGRID) [PMID 28514442, 33961781]; IRF3 (HPRD) [PMID 12883638]; ITPA (BioGRID) [PMID 26344197]; KDM3B (IntAct/BioGRID) [PMID 28514442, 33961781]; KHDC4 (IntAct/BioGRID) [PMID 28514442]; KIR3DS1 (IntAct/BioGRID) [PMID 26186194, 28514442]; KLC2 (IntAct/BioGRID) [PMID 28514442, 33961781]; LPP (IntAct/BioGRID) [PMID 28514442, 33961781]; MAP2K2 (IntAct/BioGRID) [PMID 28514442, 33961781]; MICU3 (BioGRID) [PMID 33961781]; MMAB (IntAct/BioGRID) [PMID 28514442]; NUP214 (IntAct/BioGRID) [PMID 28514442]; NUP54 (BioGRID) [PMID 33961781].
SERPINB2 interacts with OR2A4 (BioGRID) [PMID 33961781]; OSBP (IntAct/BioGRID) [PMID 28514442, 33961781]; PHF11 (BioGRID) [PMID 33961781]; PHF8 (BioGRID) [PMID 33961781]; PI4KA (IntAct/BioGRID) [PMID 28514442]; PI4KAP1 (BioGRID) [PMID 33961781]; PIGT (BioGRID) [PMID 33961781]; PINK1 (BioGRID) [PMID 33961781]; PLAT (IntAct/BioGRID) [PMID 28514442, 33961781]; PLAU (BioGRID/HPRD) [PMID 2161846, 8388810, 33961781]; POLR2L (BioGRID) [PMID 33961781]; PPFIA1 (IntAct/BioGRID) [PMID 28514442, 33961781]; PPP1R12A (IntAct/BioGRID) [PMID 28514442, 33961781]; PPP2R2B (BioGRID) [PMID 33961781]; PRPF8 (BioGRID/HPRD) [PMID 15346200]; PSMB1 (BioGRID/HPRD) [PMID 14732874, 21976669]; PTK2 (IntAct/BioGRID) [PMID 28514442, 33961781]; RALGAPB (IntAct/BioGRID) [PMID 28514442, 33961781]; RAPGEF6 (IntAct/BioGRID) [PMID 28514442, 33961781]; RB1 (BIND/BioGRID/HPRD) [PMID 12944478, 16397580]; RBL2 (BioGRID) [PMID 16397580]; RBM24 (IntAct/BioGRID) [PMID 26186194, 28514442, 33961781]; RBMS1 (BioGRID) [PMID 35831314]; RNF115 (BioGRID) [PMID 33961781]; RPN2 (BioGRID) [PMID 36168628].
SERPINB2 interacts with RSPRY1 (IntAct/BioGRID) [PMID 28514442, 33961781]; SARAF (BioGRID) [PMID 33961781]; SCN3B (BioGRID) [PMID 33961781]; SELENOF (BioGRID) [PMID 33961781]; SELENOO (IntAct/BioGRID) [PMID 28514442, 33961781]; SERPINB1 (BioGRID) [PMID 35831314]; SIK1 (BioGRID) [PMID 33961781]; SLC25A32 (BioGRID) [PMID 33961781]; SLC25A6 (BioGRID) [PMID 33961781]; SLC37A4 (BioGRID) [PMID 33961781]; SOX2 (BioGRID) [PMID 34732716]; SPICE1 (IntAct/BioGRID) [PMID 28514442, 33961781]; SRRT (BioGRID) [PMID 33961781]; SSBP2 (BioGRID) [PMID 33961781]; SSUH2 (BioGRID) [PMID 33961781]; STAU1 (BioGRID) [PMID 36232890]; STX17 (BioGRID) [PMID 33961781]; SYAP1 (IntAct/BioGRID) [PMID 28514442, 33961781]; TAB1 (IntAct/BioGRID) [PMID 28514442, 33961781]; TAF5 (IntAct/BioGRID) [PMID 28514442]; TAF5L (IntAct/BioGRID) [PMID 28514442, 33961781]; TBL1X (IntAct/BioGRID) [PMID 28514442, 33961781]; TMT1A (BioGRID) [PMID 33961781]; UBE3A (BioGRID) [PMID 32545848]; VAV1 (IntAct/BioGRID) [PMID 28514442].
SERPINB2 interacts with YES1 (IntAct/BioGRID) [PMID 28514442, 33961781]; ZC3HC1 (BioGRID) [PMID 33961781]; ZDHHC19 (BioGRID) [PMID 33961781].